# amelogenesis imperfecta type 1G

Organism: Homo sapiens
Source: GenCC gene-disease validity submissions

Genes (1):
- FAM20A (FAM20A golgi associated secretory pathway pseudokinase): strong (autosomal recessive, Ambry Genetics); strong (autosomal recessive, Labcorp Genetics (formerly Invitae)) PMID:21990045 PMID:23434854; supportive (autosomal recessive, Orphanet) PMID:23434854; definitive (autosomal recessive, G2P) PMID:21549343; 1 more

Identifier: MONDO:0008771
